HRPT-related hyperuricemia
Mus musculus, Alliance of Genome Resources disease annotations

A hyperuricemia characterized by excessive purine production often resulting in renal stones, uric acid nephropathy, and renal obstruction that has material basis in hemizygous mutation in the HPRT1 gene on chromosome Xq26.2-q26.3.

Identifier: DOID:0112127
Synonyms: Gout, HPRT-Related; HPRT deficiency, grade I; HPRT-related hyperuricemia; hypoxanthine guanine phosphoribosyltransferase 1 deficiency, partial; hypoxanthine guanine phosphoribosyltransferase deficiency, grade I; hypoxanthine guanine phosphoribosyltransferase partial deficiency
Parent terms: is a X-linked recessive disease; is a gout; is a hyperuricemia
Evidence codes: IEA electronic annotation

Associated genes (1):
- Hprt1 (hypoxanthine phosphoribosyltransferase 1): implicated via orthology, IEA based on HPRT1 (Hsa)
